RP11-475J5.11
Homo sapiens, miEAA, NPInter mature

microRNAs (4):
hsa-miR-141-3p, hsa-miR-200a-5p, hsa-miR-329-3p, hsa-miR-362-5p
